intracellular iron ion homeostasis
Candidozyma auris, Gene Ontology annotations

A homeostatic process involved in the maintenance of a steady state level of iron ions within a cell.

Identifier: GO:0006879
Synonyms: cellular iron ion homeostasis
Parent terms: is a intracellular monoatomic cation homeostasis; is a inorganic ion homeostasis
Child terms with annotated genes: cellular response to iron ion starvation (3); iron import into cell (5)
Aspect: biological process
Evidence codes: IEA electronic annotation

Genes annotated directly (1):
- B9J08_000747: acts upstream of or within, IEA

Further genes annotated to more specific terms (7):
B9J08_000002, B9J08_000418, B9J08_000517, B9J08_002108, B9J08_002110, B9J08_002785, B9J08_003966
